Organism: Aspergillus nidulans FGSC A4
Source: Gene Ontology annotations
Aspect: biological process
Evidence codes: IBA biological aspect of ancestor; IEA electronic annotation

Genes annotated directly (5):
- capA (adenylate cyclase-binding protein): involved in, IEA
- ANIA_01462 (cytoskeletal protein-binding protein SLA1): involved in, IBA
- ANIA_04919 (actin-related protein 2/3 complex subunit 5 family protein): involved in, IEA
- ANIA_11139 (uncharacterized protein): involved in, IBA
- sho1 (osmosensor SHO1): involved in, IBA

Further genes annotated to more specific terms (6):
ANIA_00837 ANIA_01306 ANIA_07289 ANIA_10942 cap1 cap2

GO term: regulation of actin filament polymerization
Any process that modulates the frequency, rate or extent of the assembly of actin filaments by the addition of actin monomers to a filament.
Identifier: GO:0030833
Synonyms: regulation of actin polymerization
Parent terms: is a regulation of actin polymerization or depolymerization; is a regulation of protein polymerization
Regulates: regulates actin filament polymerization
Child terms with annotated genes: negative regulation of actin filament polymerization (6)
